Organism: Mus musculus
Source: miEAA, GO Annotations indirect mature

microRNAs (33):
- mmu-miR-1195
- mmu-miR-124-3p
- mmu-miR-129-5p
- mmu-miR-136-5p
- mmu-miR-15a-5p
- mmu-miR-17-5p
- mmu-miR-186-5p
- mmu-miR-195a-5p
- mmu-miR-204-5p
- mmu-miR-211-5p
- mmu-miR-297a-5p
- mmu-miR-298-5p
- mmu-miR-29a-3p
- mmu-miR-29b-3p
- mmu-miR-29c-3p
- mmu-miR-301b-3p
- mmu-miR-3089-5p
- mmu-miR-324-3p
- mmu-miR-328-3p
- mmu-miR-339-5p
- mmu-miR-340-5p
- mmu-miR-343
- mmu-miR-3473c
- mmu-miR-377-3p
- mmu-miR-3970
- mmu-miR-466f-3p
- mmu-miR-466q
- mmu-miR-467f
- mmu-miR-669c-3p
- mmu-miR-672-3p
- mmu-miR-7b-5p
- mmu-miR-874-3p
- mmu-miR-9-5p

microRNA set: signaling receptor ligand precursor processing (GO:0140448)
